calcium-activated potassium channel activity
Arabidopsis thaliana, Gene Ontology annotations

Enables the transmembrane transfer of a potassium cation by a channel that opens when a calcium cation has been bound by the channel complex or one of its constituent parts.

Identifier: GO:0015269
Parent terms: is a calcium-activated cation channel activity; is a potassium channel activity
Aspect: molecular function
Evidence codes: IDA direct assay

Genes annotated directly (1):
- KCO1 (Outward rectifying potassium channel protein): enables, IDA PMID:9184204
